endometrial cancer
Homo sapiens, Rat Genome Database disease ontology annotations

A uterine cancer that is located in tissues lining the uterus.

Identifier: DOID:1380
Synonyms: cancer of endometrium; cancer of the endometrium; endometrial Ca; endometrial cancers; endometrium cancer; endometrium cancers
Parent terms: is a endometriosis; is a uterine cancer; is a Endometrial Neoplasms
Child terms with annotated genes: endometrial carcinoma (8402); gestational trophoblastic neoplasm (11); endometrial stromal tumor (1)
Further genes annotated only to more specific terms: 8367
Evidence codes: HEP high-throughput expression pattern; IAGP association of genotype and phenotype; IDA direct assay; IEP expression pattern; IGI genetic interaction; IMP mutant phenotype; ISO sequence orthology; ISS sequence or structural similarity

Genes annotated directly (75):
- SPAG9 (sperm associated antigen 9): IEP PMID:24460345
- MLH3 (mutL homolog 3): susceptibility, IAGP from OMIM
- CDH1 (cadherin 1): IAGP from OMIM
- RNF43 (ring finger protein 43): IAGP PMID:25344691
- MSH6 (mutS homolog 6): IAGP from OMIM; IAGP from ClinVar PMID:18269114; IAGP from ClinVar PMID:25741868
- CYP1A1 (cytochrome P450 family 1 subfamily A member 1): IAGP PMID:18318428
- TP53 (tumor protein p53): ISS from MouseDO
- PIK3R1 (phosphoinositide-3-kinase regulatory subunit 1): IAGP PMID:21984976
- CDC25C (cell division cycle 25C): IAGP PMID:12124347
- TFF1 (trefoil factor 1): IEP PMID:10835496
- COMT (catechol-O-methyltransferase): IDA PMID:12810635 | susceptibility, IAGP PMID:17442187
- ARID1A (AT-rich interaction domain 1A): onset, HEP PMID:23887303
- STK11 (serine/threonine kinase 11): IEP PMID:18245476; ISO PMID:18245476; ISS from MouseDO
- MRE11 (MRE11 double strand break repair nuclease): IAGP PMID:15048091; IAGP from ClinVar PMID:23080121
- CD59 (CD59 molecule (CD59 blood group)): IEP PMID:10637067
- CYP1A2 (cytochrome P450 family 1 subfamily A member 2): IAGP PMID:18497059
- APEX1 (apurinic/apyrimidinic endodeoxyribonuclease 1): IAGP PMID:11465542
- PTEN (phosphatase and tensin homolog): ISS from MouseDO
- IL10 (interleukin 10): IEP PMID:9119882
- MMP7 (matrix metallopeptidase 7): disease progression, IEP PMID:17352221
- CDKN2A (cyclin dependent kinase inhibitor 2A): ISO PMID:18558284
- JAK1 (Janus kinase 1): severity, IAGP PMID:29121062
- TNFRSF1A (TNF receptor superfamily member 1A): IEP PMID:8920779
- EGF (epidermal growth factor): severity, IAGP PMID:19319135
- GHRH (growth hormone releasing hormone): IEP PMID:10022420; IMP PMID:15784701
- PGM1 (phosphoglucomutase 1): IAGP PMID:508567
- RAD21 (RAD21 cohesin complex component): onset, IAGP PMID:25546926
- BRCA2 (BRCA2 DNA repair associated): IAGP PMID:10451700
- CDKN2B (cyclin dependent kinase inhibitor 2B): ISO PMID:18558284
- TIMP4 (TIMP metallopeptidase inhibitor 4): IEP PMID:15273280
- ANG (angiogenin): IEP PMID:9119882
- BCL2L1 (BCL2 like 1): IEP PMID:17311011
- AR (androgen receptor): IAGP PMID:15721279
- HTRA2 (HtrA serine peptidase 2): IEP PMID:19424634
- JUP (junction plakoglobin): IEP PMID:12635138
- BST2 (bone marrow stromal cell antigen 2): IEP PMID:22729361 | treatment, IMP PMID:22729361; IMP PMID:26498112
- CDC25B (cell division cycle 25B): IEP PMID:14559803
- CHI3L1 (chitinase 3 like 1): severity, IEP PMID:17023034
- SMAD7 (SMAD family member 7): disease progression, IEP PMID:15661223
- BAG1 (BAG cochaperone 1): IEP PMID:15297164
- UGT1A1 (UDP glucuronosyltransferase family 1 member A1): IAGP PMID:18349273
- TYMP (thymidine phosphorylase): IEP PMID:18348659
- SULT1E1 (sulfotransferase family 1E member 1): IAGP PMID:18318428
- MSH3 (mutS homolog 3): IAGP from ClinVar; IAGP from OMIM; IAGP from ClinVar PMID:11470537; 4 more
- SULT1A1 (sulfotransferase family 1A member 1): IAGP PMID:16985250
- AFP (alpha fetoprotein): severity, IEP PMID:17659325
- CHEK1 (checkpoint kinase 1): IAGP from ClinVar PMID:26845104
- APC (APC regulator of Wnt signaling pathway): IAGP from ClinVar PMID:26845104; IEP PMID:15951972 | severity, IAGP PMID:29876005; ISO PMID:23288720 | treatment, IDA PMID:22907428
- LTA (lymphotoxin alpha): susceptibility, IAGP PMID:17045328
- FGFR2 (fibroblast growth factor receptor 2): IAGP from ClinVar PMID:10067911
- SMAD3 (SMAD family member 3): IEP PMID:12883738
- PIK3CA (phosphatidylinositol-4,5-bisphosphate 3-kinase catalytic subunit alpha): IAGP from ClinVar
- PIK3CD (phosphatidylinositol-4,5-bisphosphate 3-kinase catalytic subunit delta): IGI PMID:21478295
- BAD (BCL2 associated agonist of cell death): disease progression, IAGP PMID:24645842
- POLE (DNA polymerase epsilon, catalytic subunit): ameliorates, IAGP PMID:29559562; IAGP PMID:29659608 | disease progression, HEP PMID:31866764 | onset, IAGP PMID:25224212
- FGF2 (fibroblast growth factor 2): disease progression, IEP PMID:8685603
- WT1 (WT1 transcription factor): disease progression, IEP PMID:19443388
- FGF1 (fibroblast growth factor 1): disease progression, IEP PMID:8685603
- TNFRSF1B (TNF receptor superfamily member 1B): IEP PMID:8920779
- MIR21 (microRNA 21): IEP PMID:33408517
- SHBG (sex hormone binding globulin): IAGP PMID:17315164
- MCPH1 (microcephalin 1): IAGP PMID:20638839
- SOCS2 (suppressor of cytokine signaling 2): IDA PMID:15159323
- HOXB13 (homeobox B13): IEP PMID:15756448
- SMAD2 (SMAD family member 2): IEP PMID:12883738
- ERRFI1 (ERBB receptor feedback inhibitor 1): ISS from MouseDO
- NOTCH1 (notch receptor 1): IEP PMID:11078798
- ADRB3 (adrenoceptor beta 3): susceptibility, IAGP PMID:15743038
- ATM (ATM serine/threonine kinase): susceptibility, IAGP PMID:17164260
- CYP19A1 (cytochrome P450 family 19 subfamily A member 1): IAGP PMID:18497059
- RUNX1 (RUNX family transcription factor 1): IEP PMID:33408517
- CD9 (CD9 molecule): IEP PMID:11505398
- PIK3CB (phosphatidylinositol-4,5-bisphosphate 3-kinase catalytic subunit beta): onset, IEP PMID:28002804
- AKT2 (AKT serine/threonine kinase 2): severity, IAGP PMID:22146979
- NOTCH4 (notch receptor 4): IEP PMID:11078798

Shown not to apply (1):
- COMT : no association, IAGP PMID:15285606
